# Steroid-dependent nephrotic syndrome

Organism: Homo sapiens
Source: DisGeNET, all sources
Class: Disease or Syndrome

Score below 0.1, mostly text-mined (6):
- MS4A1 (membrane spanning 4-domains A1)
- KRT20 (keratin 20)
- ALB (albumin)
- CD80 (CD80 molecule)
- POMC (proopiomelanocortin)
- NPHS2 (NPHS2 stomatin family member, podocin)

UMLS: C0403398
